Sodium/calcium exchanger membrane region
Homo sapiens, Harmonizome dataset InterPro Predicted Protein Domain Annotations

Link: https://www.ebi.ac.uk/interpro/entry/IPR004837
Set type: protein domain
Association: protein-protein domain associations by sequence similarity to domain signatures
Measurement: association by computational motif search

Genes (9):
- SLC24A1 (solute carrier family 24 member 1)
- SLC24A2 (solute carrier family 24 member 2)
- SLC24A3 (solute carrier family 24 member 3)
- SLC24A4 (solute carrier family 24 member 4)
- SLC24A5 (solute carrier family 24 member 5)
- SLC8A1 (solute carrier family 8 member A1)
- SLC8A2 (solute carrier family 8 member A2)
- SLC8A3 (solute carrier family 8 member A3)
- SLC8B1 (solute carrier family 8 member B1)
